Pathway: CMP-N-acetylneuraminate biosynthesis I (eukaryotes)
Species: Homo sapiens
Database: Biocyc, Enrichment Map gene sets
Identifier: PWY-6138

Genes (4):
NANP NANS CMAS GNE
